BCL11A (BCL11 transcription factor A)
Homo sapiens, ChEA3 tissue library, breast

Content: genes co-expressed with the factor in samples of this tissue

Co-expressed genes (300):
CFAP251, AC005786.3, CTD-2062F14.2, RPL7P2, RP11-447H19.4, MT1P3, MT1P1, RPL7P7, RPSAP73, RPL7P9, HSPE1P5, RP11-328L11.1, MT2P1, AC016727.3, RPL31P2, RP11-12K11.1, BOLA3P3, MT1CP, RP11-425L10.1, RP11-283C24.2, RP11-692N5.2, MRPS18CP4, CDH6, PTMAP2, RPL36AP43,
RPL24P8, RP5-1009N12.1, AF277315.13, RPL35P8, AC079767.3, RP11-585K6.2, RP11-57C19.6, RPL27AP, NACA3P, COL8A1, RPL35P4, RPL6P27, HSPA4, RP11-478C6.4, RP4-569D19.5, RP11-550C4.4, RPS17P2, RP5-882O7.1, RP11-692M12.5, RP11-34P1.2, RPL41P2, RPL15P3, RP11-563H6.1, RP11-1042B17.1, RP11-108K3.5,
RPL7AP33, RPS7P4, RPS24P7, EIF4A1P11, KB-1582A10.1, RP11-234N17.1, ATP5F1AP2, RPS20P2, SNRPFP1, EEF1B2P6, RP11-107F6.4, RNF122, RP11-377K22.2, CYCSP55, RP11-2J18.1, RPS20P10, RP11-345J4.6, RNF24, SCYL3, ETV6, TNRC6B, NFIB, PAQR8, RP1-181J22.1, BTBD7P1,
RP11-829H16.1, RP11-174N3.4, CTD-2287O16.1, RPS17P1, ATP5MC1P6, RP5-928E24.4, RP11-325O24.5, AC015977.5, SLC25A37, TCEAL2, TET1, RP11-318C24.1, KRT12, SALL4, RWDD4P2, KRT18P53, RPS29P12, RPS23P8, KLHL34, RPL7P27, RP11-512G4.1, THAP5, AC012671.2, SPATA4, RPL34P26,
ZC3H8, RPS7P8, HMGB1P22, RPL37P25, RPL37P2, RAD54L2, NOL4L, ZNF462, SOX10, APBA1, CTD-2218G20.1, CCT5P2, ZNF521, BTBD9, RP5-837I24.5, RP11-157L3.6, CHRM3, AC006461.2, PHACTR4, ADD2, FAM184B, RPL21P7, LYPD4, YIPF4, AL691477.1,
ARHGEF9, CASP2, RPS20P4, MTCO2P2, FTH1P16, SFT2D2, NCKAP5, RP11-346C16.1, RP13-650G11.1, RP11-138C24.2, ROPN1, H1-1, AC006509.7, ZNF280B, RP1-200G19.1, ZNF3, RPL12P25, CDKAL1, RP11-79E3.1, ZNG1C, RPSAP5, TRMT112P6, ZNF26, RPS29P13, RPS7P3,
MEX3A, ZBTB20, RP4-799P18.5, KAT7, VANGL2, ST8SIA1, MT1HL1, RP11-332E4.1, SRRM1, AC073657.1, CNTLN, HTATSF1P1, RP5-1099D15.1, RP11-123C21.2, GATAD2B, RP11-864G5.1, SLC4A1, RP13-93L13.2, RPL15P20, TCF7L2, TMEM108, POMC, ROPN1B, AC079150.2, PRIMA1,
RP4-814D15.2, SEPTIN4, RP1-159A19.3, RPL7P18, RCAN3, TTLL4, RP1-199H16.6, MTRNR2L6, RP11-331N16.1, CTXN3, RIPOR2, SIX3, EFNA5, TSLIG1, RP11-502F1.2, TULP4, NCALD, CLEC4F, MED28P6, DLGAP1, ZNF397, PRRC2C, RP5-994D16.11, SOX11, AP000662.9,
RP13-585F24.1, ACTR3B, HDAC4, LYST, CTB-63M22.1, RPS20P14, RPSAP20, AC017080.1, RPL7P38, RP11-164N20.2, EYA3, AAK1, VIT, DHX33, RP11-314A20.1, RPL12P47, RPL7P44, HOOK3, RPS16P9, SCAF4, RP11-38O23.4, PIN4P1, GFOD1, RP11-399E6.2, MT1L,
MOK, RSKR, RP11-864N7.2, RP11-120B7.1, RP11-24B13.2, SMARCA2, SAG, RP11-439K3.4, L3MBTL4, ATP6V0E1P3, RP11-507E23.1, RP11-151H2.1, SRGAP1, FEM1A, NFIX, HIVEP1, ANK3, DMD, IL12RB2, RPSAP61, FAM107A, DNMT3A, GANC, RP11-249L21.2, PIAS2,
SPATA17, NOP56P1, EEF1B2P4, KMT2E, TTYH1, PTMAP5, MLXIP, RPSAP1, ITGA9, NFAT5, EN1, RP5-916O11.3, ZFHX4, RP11-359M6.2, APOOL, DLX5, RPL34P1, HIF3A, RPL7AP3, DLX6, FADS3, SCRG1, NHSL1, PPARA, CNOT6L,
TCF7L1, NLGN1, RPL7P58, MAML2, ZNF571, RP11-8J23.1, MYO10, RP11-427P5.2, POU3F2, MTRNR2L8, FBXL18, RPL37P6, TMED11P, RPS7P13, RP11-545M17.2, RP11-1029F8.1, ABCA13, DMRT3, KIAA1549L, DPPA4, RPL23AP93, RP11-1113L8.6, RPS7P12, MTATP8P1, ATXN7L1
